Organism: Homo sapiens
Source: Harmonizome dataset DisGeNET Gene-Disease Associations
Set type: disease
Association: gene-disease associations curated from genetic association studies
Measurement: genetic association by data aggregation from genome-wide association and other genetic association studies

Genes (808):
ABCB1, ABCC8, ABCG2, ABHD6, ABL2, ACE, ACKR1, ACKR2, ACKR3, ACTB, ADCYAP1, ADCYAP1R1, ADGRG3, ADH5, ADORA2A, ADRA2A, ADRB2, AGER, AGTR1, AHR, AHSA1, AHSG, AICDA, AIF1, AIM2,
AIMP1, AIMP2, AKT1, AKT2, AKT3, ALB, ALCAM, ALKBH1, ALOX5, AMIGO2, ANGPT1, ANGPT2, ANKRD55, AOC3, APC, APOA1, APOE, APP, APRT, AQP4, AR, ARG1, ARG2, ARHGEF2, ARMH1,
ARNT2, ARRB1, ARRB2, ARSA, ASPRV1, ATF4, ATF6, ATG16L1, ATG5, ATN1, ATP2B2, AVIL, B2M, BACE1, BACH2, BCAP31, BCL2, BDNF, BECN1, BGLAP, BGN, BHLHE40, BHMT, BMAL1, BSG,
BTN2A2, C1QTNF6, C3, C3AR1, C5, C5AR1, CALB2, CAPG, CASP1, CASP3, CASP8, CASZ1, CAT, CAV1, CBL, CBLB, CBLIF, CBLL2, CCDC134, CCL1, CCL11, CCL17, CCL2, CCL20, CCL22,
CCL25, CCL26, CCL3, CCL4, CCL4L1, CCL4L2, CCL5, CCR2, CCR3, CCR4, CCR5, CCR6, CCR7, CCR9, CCRL2, CD163, CD19, CD1D, CD2, CD200, CD200R1, CD226, CD24, CD274, CD276,
CD28, CD38, CD40, CD40LG, CD44, CD46, CD47, CD48, CD52, CD58, CD68, CD74, CD80, CD82, CD83, CD86, CD93, CD99L2, CDC42, CDCP1, CDK19, CDK9, CDKN2A, CDKN2D, CDR2,
CEMIP, CERS2, CERS6, CFH, CFLAR, CH25H, CHAT, CHGA, CHRM3, CHRNA4, CIITA, CLDN11, CLDN3, CLDN4, CLDN5, CLEC12A, CLU, CMKLR1, CNR1, CNR2, CNTF, COIL, COL11A2, COMT, CP,
CPT1A, CRACR2A, CREB1, CRK, CRMP1, CRP, CRYAB, CSF1, CSF1R, CSF2, CSF3, CSNK2A1, CST7, CTLA4, CTNNB1, CTSC, CTSE, CTSH, CTSZ, CUL9, CX3CL1, CX3CR1, CXCL1, CXCL10, CXCL11,
CXCL12, CXCL13, CXCL2, CXCR2, CXCR3, CXCR4, CXXC1, CYBA, CYBB, CYP17A1, CYP27B1, CYP46A1, DAPK2, DCX, DDIT3, DECR1, DEGS1, DENR, DGAT1, DICER1, DLK1, DLL4, DNAJC5, DNALI1, DNM1L,
DOCK8, DPYSL2, DRD5, DUSP1, DUSP10, DUSP14, DUSP2, E2F1, EBNA1BP2, EDN1, EGF, EGFL7, EGFR, EGR1, EGR2, EHMT1, EIF1, EIF2AK2, EIF2AK3, ELANE, ELAVL3, ENTPD1, ENTPD2, EOMES, EPHB2,
EPO, ERCC1, ERN1, ERVW-1, ESR1, ESR2, EZH2, F10, F2RL1, F9, FABP7, FADD, FANCC, FASN, FCGR2B, FGFR1, FLT4, FN1, FOLR2, FOXO3, FOXP1, FOXP3, FTH1, FUT7, FUT8,
FYB1, FZD4, GABPA, GAL, GALR2, GANAB, GAP43, GAPDH, GATA3, GCG, GCK, GDE1, GFAP, GJA1, GJB1, GJB6, GLI1, GLP1R, GLS, GLUL, GORASP1, GOSR1, GOT1, GOT2, GP6,
GPBAR1, GPI, GPR151, GPR17, GPR183, GPR65, GPRC6A, GPX4, GRAP2, GRIA4, GRM1, GRM4, GRM5, GRN, GSDMD, GSN, GSTO1, HAMP, HAVCR2, HCRT, HDAC1, HDAC6, HDAC9, HECTD3, HEPH,
HIF1A, HINT1, HIP1R, HLA-C, HLA-DPB1, HLA-DRB1, HLA-DRB5, HMGB1, HMGCR, HMOX1, HNRNPA1, HPGDS, HPRT1, HPSE, HPX, HRH1, HRH2, HRH3, HSP90B1, HSPA4, HSPD1, ICAM1, ICAM5, ICOS, IFNA1,
IFNA13, IFNAR1, IFNB1, IFNG, IGF1, IGF2, IKZF2, IL10, IL11, IL11RA, IL13, IL15, IL17A, IL17D, IL17F, IL17RA, IL17RC, IL18, IL1A, IL1B, IL1R1, IL1RN, IL2, IL21, IL22,
IL23A, IL23R, IL25, IL27, IL27RA, IL2RA, IL2RB, IL3, IL32, IL33, IL37, IL4, IL5, IL6, IL6ST, IL7, IL7R, IL9, IL9R, ILDR2, IRAK3, IRF1, IRF3, IRF4, IRGM,
ISG20, ISYNA1, ITGA4, ITGA5, ITGAL, ITGAM, ITGAX, ITGB2, JAG1, JAM2, KAT5, KCNK2, KCNK3, KCNK9, KDM6A, KISS1R, KIT, KL, KLF4, KLF6, KLK10, KLK6, KLK8, KLRC4-KLRK1, KLRK1,
KRT20, LAG3, LAMC2, LAMTOR1, LANCL1, LBP, LCN2, LDHA, LDLR, LEP, LGALS1, LGALS3, LGALS4, LGALS8, LGALS9, LGR6, LIF, LIFR, LILRA1, LINGO1, LLGL1, LPA, LPAR2, LPAR3, LRCH1,
LRPPRC, LTBR, LY75, LY75-CD302, MADCAM1, MAK16, MALT1, MAP1B, MAP3K5, MAP4K3, MAPK1, MAPK14, MAPK3, MAPT, MAS1, MAST2, MAVS, MBD2, MBP, MBTPS1, MC1R, MCF2L2, MECP2, MFAP1, MGLL,
MINK1, MIP, MMP12, MMP2, MMP3, MMP8, MMP9, MOG, MPO, MRGPRX1, MRGPRX3, MRGPRX4, MS4A1, MSC, MST1, MST1R, MTOR, MUL1, MYD88, MYDGF, MZB1, NCAM1, NCF1, NCR3, NDRG2,
NDST1, NEFL, NEFM, NELL1, NES, NFE2L1, NFE2L2, NFKB1, NGFR, NHERF2, NLRP3, NOD1, NOD2, NOS2, NOTCH1, NPAS4, NR1I2, NR3C1, NR3C2, NR4A1, NR4A2, NRF1, NRG1, NRP1, NT5E,
NTF3, NTN1, NTRK1, OCLN, OLIG1, OLIG2, OMP, OPA1, OTUB1, OXER1, P2RX4, P2RX7, P2RY12, P4HB, PADI2, PANX1, PARP1, PCBP1, PCSK1, PDE4B, PDE4D, PDE5A, PDE7A, PDGFRA, PDGFRB,
PDK4, PDP2, PDXP, PECAM1, PELI1, PGAM5, PGF, PGPEP1, PHB1, PIAS4, PIK3AP1, PIK3CA, PIK3CB, PIK3CD, PIK3CG, PIMREG, PKM, PKN2, PLA2G1B, PLA2G2A, PLA2G4A, PLA2G6, PLB1, PLG, PLP1,
PNMA1, PNO1, POLDIP2, POLR1D, POSTN, POTEF, POU2AF1, PPARA, PPARD, PPARG, PPARGC1A, PPIA, PPID, PPIF, PPP1R11, PPP1R15A, PRDM1, PRDX3, PRDX5, PRKCA, PRKCQ, PRKN, PRL, PRMT1, PRMT5,
PROC, PRSS16, PSEN1, PSMB8, PSMB9, PSMD10, PSMD7, PSME3, PSMG1, PTBP1, PTEN, PTGDS, PTGER4, PTGES, PTGS2, PTH, PTHLH, PTK2, PTN, PTPA, PTPN6, PTPRC, PYCARD, RAB32, RAB5A,
RABEPK, RAC1, RAC2, RAF1, RAG1, RASA3, RASD1, RBM45, RBMS3, REG1A, RELA, RFX1, RGCC, RGMA, RHOA, RIPK1, RIPK2, RMDN1, RMDN2, RMDN3, RNASE3, RNF19A, RPS19, RPS6KB1, RPSA,
RRN3, RTN4R, S100A1, S100B, S1PR1, SATB1, SCN8A, SCNN1A, SDC1, SELE, SELP, SELPLG, SEMA3A, SEMA4A, SEMA6B, SEMA7A, SESN2, SGK1, SGSM3, SIGLEC1, SIRPA, SIRT1, SIRT6, SLAMF6, SLAMF9,
SLC12A2, SLC12A5, SLC18A3, SLC22A17, SLC25A14, SLC25A27, SLC52A1, SLC6A1, SLC6A11, SLC6A13, SLC7A10, SLC7A11, SLC9A3, SMAD7, SMPD1, SMUG1, SNCA, SNCB, SOAT1, SOCS1, SOCS2, SOCS3, SOD1, SOD2, SORT1,
SPARC, SPHK1, SPHK2, SPMIP8, SPP1, SQSTM1, SRR, SRRM2, ST3GAL4, STAR, STAT1, STAT3, STAT4, STAT6, STK11, STK24, STK38, STOML3, STS, SUGP1, SUMO3, SYBU, SYN1, SYN2, SYT1,
SYVN1, TAGAP, TARDBP, TAT, TBCA, TBK1, TCF7, TDO2, TET1, TGFA, TGFB1, TGFB2, TGFB3, TGFBR2, TGM2, TGM6, TH, THBD, THY1, THYN1, TIAM1, TIMP1, TLR2, TLR3, TLR4,
TLR7, TLR8, TLR9, TMED5, TMEM176B, TNC, TNF, TNFRSF12A, TNFRSF13B, TNFRSF19, TNFRSF1A, TNFRSF1B, TNFRSF4, TNFRSF9, TNFSF10, TNFSF13B, TOB1, TP53, TP63, TPI1, TRAF2, TRAF6, TREM2, TRIP4, TRPM2,
TRPM4, TRPM8, TRPV1, TSC22D3, TSPAN32, TSPAN33, TSPO, TUG1, TXN2, UCP2, ULK1, USP15, UTRN, VASP, VCAM1, VDR, VEGFA, VEGFB, VIM, VPS51, VSIG4, VSIR, WDR48, WDTC1, WNK1,
WNT3, XBP1, XCL1, YWHAZ, ZBTB20, ZDHHC17, ZEB1, ZGLP1

Gene list: Encephalomyelitis
A general term indicating inflammation of the BRAIN and SPINAL CORD, often used to indicate an infectious process, but also applicable to a variety of autoimmune and toxic-metabolic conditions. There is significant overlap regarding the usage of this term and ENCEPHALITIS in the literature. (Experimental Factor Ontology, EFO_0001423)
Link: https://www.disgenet.org/browser/0/1/0/C0014070
